Organism: Homo sapiens
Source: Harmonizome dataset HMDB Metabolites of Enzymes
Set type: metabolite
Association: protein-metabolite associations by manual literature curation
Measurement: association by literature curation

Genes (34):
APOA1, APOA4, APOA5, APOB, APOC3, APOE, CD36, CEL, CES1, CETP, CPT1A, CPT1B, CPT2, DGAT1, DGAT2, LIPA, LIPC, LIPE, LIPF, LIPG, LPL, MGLL, MOGAT1, MOGAT2, MOGAT3,
MTTP, P4HB, PLB1, PNLIP, PNLIPRP1, PNLIPRP2, PNPLA3, PNPLA4, SLC27A1

Set: TG(20:1(11Z)/18:3(9Z,12Z,15Z)/22:4(7Z,10Z,13Z,16Z))
Link: http://www.hmdb.ca/metabolites/HMDB50747
